Set: WP_FOCAL_ADHESION_PI3K_AKT_MTOR_SIGNALING_PATHWAY
Species: Mus musculus
Database: MSigDB 2026.2.Mm, WikiPathways
Description: Focal adhesion PI3K Akt mTOR signaling pathway
Exact source: WP2841

Members (322):
Acaca, Akt1, Akt1s1, Akt2, Akt3, Angpt1, Angpt2, Angpt4, Atf2, Atf4, Atf6b, Bad, Cab39, Cab39l, Casp9, Cdc37, Cdkn1a, Cdkn1b, Chad, Chrm1, Chrm2, Col11a1, Col11a2, Col1a1, Col1a2,
Col2a1, Col3a1, Col4a1, Col4a2, Col4a4, Col4a6, Col5a1, Col5a2, Col5a3, Col6a2, Comp, Creb1, Creb3, Creb3l1, Creb3l2, Creb3l3, Creb3l4, Creb5, Crtc2, Csf1, Csf1r, Csf3, Csf3r, Ddit4, Efna1,
Efna2, Efna3, Efna4, Efna5, Egf, Egfr, Eif4b, Eif4e, Eif4e1b, Eif4e2, Eif4ebp1, Elavl1, Epas1, Epha2, Epo, Epor, F2r, Fgf1, Fgf10, Fgf11, Fgf12, Fgf13, Fgf14, Fgf15, Fgf16,
Fgf17, Fgf18, Fgf2, Fgf20, Fgf21, Fgf22, Fgf3, Fgf4, Fgf6, Fgf7, Fgf8, Fgf9, Fgfr1, Fgfr2, Fgfr3, Fgfr4, Flt1, Flt4, Fn1, Foxa1, Foxo1, Foxo3, Gh, Ghr, Gm2436,
Gm2446, Gnb1, Gnb2, Gnb3, Gnb4, Gng10, Gng11, Gng12, Gng13, Gng14, Gng2, Gng3, Gng4, Gng5, Gng7, Gng8, Gngt1, Gngt2, Grb2, Gsk3b, Gys1, Gys2, Hgf, Hif1a, Hif3a,
Hras, Hsp90aa1, Hsp90ab1, Hsp90b1, Ibsp, Ifna1, Ifna11, Ifna13, Ifna14, Ifna2, Ifna4, Ifna5, Ifna6, Ifna7, Ifna9, Ifnab, Ifnar1, Ifnar2, Ifnb1, Igf1, Igf1r, Ikbkb, Ikbkg, Il2, Il2ra,
Il2rb, Il2rg, Il3ra, Il4ra, Il6ra, Il7r, Ins1, Ins2, Insr, Irs1, Irs2, Irs3, Irs4, Itga10, Itga11, Itga2, Itga2b, Itga3, Itga4, Itga5, Itga6, Itga7, Itga8, Itga9, Itgad,
Itgae, Itgal, Itgam, Itgav, Itgax, Itgb1, Itgb2, Itgb3, Itgb4, Itgb5, Itgb6, Itgb7, Itgb8, Jak1, Jak2, Jak3, Kdr, Kit, Kitl, Kras, Lama1, Lama2, Lama3, Lama4, Lama5,
Lamb1, Lamb2, Lamb3, Lamc1, Lamc2, Lamc3, Lipe, Lpar1, Lpar2, Lpar3, Lpar4, Lpar5, Lpar6, Map2k1, Map2k2, Mapk1, Mapk3, Mdm2, Met, Mlst8, Mtcp1, Mtor, Ngf, Ngfr, Nos1,
Nos2, Nos3, Nras, Osm, Osmr, Pdgfa, Pdgfb, Pdgfc, Pdgfd, Pdgfra, Pdgfrb, Pdpk1, Pelo, Pfkfb1, Pfkfb2, Pfkfb3, Pfkfb4, Pgf, Phlpp1, Phlpp2, Pik3c2a, Pik3c2b, Pik3c2g, Pik3ca, Pik3cb,
Pik3cd, Pik3cg, Pik3ip1, Pik3r1, Pik3r2, Pik3r4, Pik3r5, Ppargc1a, Ppp2ca, Ppp2cb, Ppp2r1a, Ppp2r1b, Ppp2r2b, Ppp2r2c, Ppp2r2d, Ppp2r3a, Ppp2r3c, Ppp2r3d, Ppp2r5a, Ppp2r5b, Ppp2r5c, Ppp2r5d, Ppp2r5e, Prkaa1, Prkaa2,
Prl, Prlr, Pten, Ptk2, Rab10, Rab11b, Rab14, Rab2a, Rab8a, Raf1, Reln, Rheb, Rps6, Rps6kb1, Rps6kb2, Rptor, Slc2a1, Slc2a2, Slc2a3, Slc2a4, Sos1, Spp1, Srebf1, Stk11, Strada,
Tbc1d1, Tcl1, Tcl1b1, Tcl1b4, Tek, Thbs1, Thbs2, Thbs3, Thbs4, Tnc, Tnn, Tnr, Tnxb, Tsc1, Tsc2, Ulk1, Vegfa, Vegfb, Vegfc, Vegfd, Vtn, Vwf
